Organism: Homo sapiens
Source: miEAA, GO Annotations indirect mature

microRNAs (226):
hsa-miR-6077, hsa-miR-27a-3p, hsa-miR-6088, hsa-miR-580-3p, hsa-miR-590-3p, hsa-miR-4751, hsa-miR-4271, hsa-miR-1296-3p, hsa-miR-6509-3p, hsa-miR-30c-1-3p, hsa-miR-4511, hsa-miR-369-3p, hsa-miR-5692c, hsa-miR-6780a-5p, hsa-miR-221-3p, hsa-miR-211-5p, hsa-miR-30e-5p, hsa-miR-4725-3p, hsa-miR-568, hsa-miR-126-3p, hsa-miR-33a-5p, hsa-miR-202-3p, hsa-miR-4530, hsa-miR-1273h-5p, hsa-miR-186-5p,
hsa-miR-3660, hsa-miR-195-5p, hsa-miR-5195-5p, hsa-miR-888-3p, hsa-miR-22-3p, hsa-miR-1205, hsa-miR-132-3p, hsa-miR-548m, hsa-miR-26b-5p, hsa-miR-4696, hsa-miR-3689c, hsa-miR-616-3p, hsa-miR-6783-5p, hsa-miR-19a-3p, hsa-miR-302b-3p, hsa-miR-140-5p, hsa-miR-199b-5p, hsa-miR-15b-5p, hsa-miR-4685-3p, hsa-miR-199a-5p, hsa-miR-125a-5p, hsa-miR-17-5p, hsa-miR-3678-3p, hsa-miR-6779-5p, hsa-miR-3915,
hsa-miR-4476, hsa-miR-342-3p, hsa-miR-338-3p, hsa-miR-3154, hsa-miR-17-3p, hsa-miR-4481, hsa-miR-103a-3p, hsa-miR-29b-3p, hsa-miR-106b-5p, hsa-miR-491-5p, hsa-miR-4474-5p, hsa-miR-215-5p, hsa-miR-449b-5p, hsa-miR-124-3p, hsa-miR-621, hsa-miR-4533, hsa-miR-216a-5p, hsa-miR-513c-3p, hsa-miR-874-3p, hsa-miR-548ao-5p, hsa-miR-548ap-3p, hsa-let-7b-5p, hsa-miR-548ax, hsa-miR-9-5p, hsa-miR-513a-5p,
hsa-miR-543, hsa-miR-423-5p, hsa-miR-32-5p, hsa-miR-128-3p, hsa-miR-887-5p, hsa-miR-29a-5p, hsa-miR-7106-5p, hsa-miR-298, hsa-miR-8485, hsa-miR-6731-5p, hsa-miR-6788-5p, hsa-miR-3150a-3p, hsa-miR-6503-5p, hsa-miR-1252-5p, hsa-miR-5585-5p, hsa-miR-374b-5p, hsa-miR-548t-3p, hsa-miR-6507-5p, hsa-miR-615-3p, hsa-miR-34a-5p, hsa-miR-7848-3p, hsa-miR-16-5p, hsa-miR-922, hsa-miR-548aa, hsa-miR-30c-2-3p,
hsa-miR-939-5p, hsa-miR-6801-3p, hsa-miR-410-3p, hsa-miR-1184, hsa-miR-8085, hsa-miR-1224-5p, hsa-miR-99a-5p, hsa-miR-4743-3p, hsa-miR-4436b-5p, hsa-miR-148b-3p, hsa-miR-7-5p, hsa-miR-30c-5p, hsa-miR-5197-3p, hsa-miR-1-3p, hsa-miR-6763-5p, hsa-miR-217-5p, hsa-miR-450b-5p, hsa-miR-15b-3p, hsa-miR-181a-2-3p, hsa-miR-4324, hsa-miR-513a-3p, hsa-miR-3158-5p, hsa-miR-204-5p, hsa-let-7f-5p, hsa-miR-190a-3p,
hsa-miR-206, hsa-miR-133b, hsa-miR-155-5p, hsa-miR-5692b, hsa-let-7a-5p, hsa-miR-638, hsa-miR-200c-3p, hsa-miR-197-3p, hsa-miR-6780b-5p, hsa-miR-4499, hsa-miR-548at-3p, hsa-miR-3606-3p, hsa-miR-143-3p, hsa-miR-4745-5p, hsa-miR-2110, hsa-miR-7515, hsa-miR-2467-3p, hsa-miR-181c-5p, hsa-miR-34a-3p, hsa-miR-4770, hsa-miR-8089, hsa-miR-671-5p, hsa-miR-4527, hsa-miR-548at-5p, hsa-miR-4526,
hsa-miR-3689a-3p, hsa-miR-3179, hsa-miR-3137, hsa-miR-331-3p, hsa-miR-19b-3p, hsa-miR-192-5p, hsa-miR-335-5p, hsa-miR-675-5p, hsa-miR-4251, hsa-miR-4536-5p, hsa-miR-4710, hsa-miR-548as-3p, hsa-miR-6876-5p, hsa-miR-3689b-3p, hsa-miR-3149, hsa-miR-6878-5p, hsa-miR-138-5p, hsa-miR-4700-5p, hsa-miR-181b-5p, hsa-miR-24-3p, hsa-miR-1343-5p, hsa-miR-30a-5p, hsa-miR-6825-5p, hsa-miR-5681b, hsa-miR-3686,
hsa-miR-4282, hsa-miR-92a-3p, hsa-miR-15a-5p, hsa-miR-21-5p, hsa-miR-27b-3p, hsa-miR-145-5p, hsa-miR-6855-3p, hsa-miR-4477a, hsa-miR-4513, hsa-miR-3175, hsa-miR-455-3p, hsa-miR-381-3p, hsa-miR-5586-5p, hsa-miR-29c-3p, hsa-miR-23b-3p, hsa-miR-142-5p, hsa-miR-30b-3p, hsa-miR-30d-5p, hsa-miR-7855-5p, hsa-miR-3140-3p, hsa-miR-5004-5p, hsa-miR-587, hsa-miR-4287, hsa-miR-4317, hsa-miR-4667-5p,
hsa-miR-520c-3p, hsa-miR-449a, hsa-miR-30b-5p, hsa-miR-4705, hsa-miR-374a-5p, hsa-miR-548ay-3p, hsa-miR-520h, hsa-miR-3928-3p, hsa-miR-155-3p, hsa-miR-373-3p, hsa-miR-6516-5p, hsa-miR-6810-3p, hsa-miR-3658, hsa-let-7c-5p, hsa-miR-765, hsa-miR-4756-3p, hsa-miR-6832-3p, hsa-miR-873-5p, hsa-miR-218-5p, hsa-miR-20b-3p, hsa-miR-766-5p, hsa-miR-4686, hsa-miR-181a-5p, hsa-miR-216b-5p, hsa-miR-4652-3p,
hsa-miR-149-5p

microRNA set: histone deacetylase activity (GO:0004407)
